negative regulation of lamellipodium morphogenesis
Homo sapiens, Gene Ontology annotations

Any process that stops, prevents or reduces the frequency, rate or extent of lamellipodium morphogenesis.

Identifier: GO:2000393
Parent terms: is a negative regulation of developmental process; is a negative regulation of lamellipodium organization; is a regulation of lamellipodium morphogenesis
Regulates: negatively regulates lamellipodium morphogenesis
Aspect: biological process
Evidence codes: IDA direct assay; IMP mutant phenotype

Genes annotated directly (2):
- KANK1 (KN motif and ankyrin repeat domains 1): involved in, IDA PMID:19171758
- ARPIN (actin related protein 2/3 complex inhibitor): involved in, IMP PMID:24132237
